Phenotype: myocardial fiber degeneration
Species: Mus musculus
Database: Mouse Genome Informatics, Mammalian Phenotype annotations of single-gene genotypes
Description: deterioration or destruction of the terminally differentiated, non-proliferative, cardiac muscle fibers, the multinucleated muscle cells of the heart
Identifier: MP:0004566
Synonyms: adult cardiomyocyte degeneration; myocardial fibre degeneration
Parent terms: is a abnormal myocardial fiber morphology

Genes whose perturbation gives this phenotype (26):
- Abca5 (ATP-binding cassette, sub-family A member 5): Abca5<tm1Akya>/Abca5<tm1Akya> PMID:15870284
- Acadm (acyl-Coenzyme A dehydrogenase, medium chain): Acadm<tm1Uab>/Acadm<tm1Uab> PMID:16121256
- Acadvl (acyl-Coenzyme A dehydrogenase, very long chain): Acadvl<tm1Vje>/Acadvl<tm1Vje> PMID:12893739
- Ackr3 (atypical chemokine receptor 3): Ackr3<tm1Jgo>/Ackr3<+> PMID:18442043; Ackr3<tm1Jgo>/Ackr3<tm1Jgo> PMID:18442043
- Actc1 (actin, alpha, cardiac muscle 1): Actc1<tm1Jll>/Actc1<tm1Jll> PMID:14605248
- Bag3 (BCL2-associated athanogene 3): Bag3<Gt(OST16086)Lex>/Bag3<Gt(OST16086)Lex> PMID:16936253
- Bcl6 (B cell leukemia/lymphoma 6): Bcl6<tm1Htno>/Bcl6<tm1Htno> PMID:10533607
- Chd2 (chromodomain helicase DNA binding protein 2): Chd2<Gt(RRBO46)Byg>/Chd2<+> PMID:16810678
- Des (desmin): Des<tm1Ltho>/Des<tm1Ltho> PMID:9281443
- Dmd (dystrophin, muscular dystrophy): Dmd<mdx>/Y PMID:2919177
- Dtna (dystrobrevin alpha): Dtna<tm1Jrs>/Dtna<tm1Jrs> PMID:10559919
- Hif3a (hypoxia inducible factor 3, alpha subunit): Hif3a<tm1Mym>/Hif3a<tm1Mym> PMID:18070924
- Ighmbp2 (immunoglobulin mu DNA binding protein 2): Ighmbp2<nmd-2J>/Ighmbp2<nmd-2J> PMID:15069027
- Lama4 (laminin, alpha 4): Lama4<tm1Ktry>/Lama4<tm1Ktry> PMID:16204254
- Lmna (lamin A): Lmna<tm3Stw>/Lmna<tm3Stw> PMID:15972724
- Mpzl3 (myelin protein zero-like 3): Mpzl3<rc>/Mpzl3<rc> PMID:15482472
- mt-Co1 (cytochrome c oxidase I, mitochondrial): mt-Co1<m1Jiha> PMID:18276892
- Mto1 (mitochondrial tRNA translation optimization 1): Mto1<Gt(G019A03)Wrst>/Mto1<Gt(G019A03)Wrst> PMID:25506927
- Ppara (peroxisome proliferator activated receptor alpha): Ppara<tm1Gonz>/Ppara<tm1Gonz> PMID:10801788
- Ptcd2 (pentatricopeptide repeat domain 2): Ptcd2<Gt(RRF537)Byg>/Ptcd2<Gt(RRF537)Byg> PMID:18729827
- Scn8a (sodium channel, voltage-gated, type VIII, alpha): Scn8a<dmu>/Scn8a<dmu> PMID:11532991
- Serpinc1 (serine (or cysteine) peptidase inhibitor, clade C (antithrombin), member 1): Serpinc1<tm1Sai>/Serpinc1<tm1Sai> PMID:11018075
- Sos1 (SOS Ras/Rac guanine nucleotide exchange factor 1): Sos1<tm1.2Rak>/Sos1<tm1.2Rak> PMID:21041952
- Trex1 (three prime repair exonuclease 1): Trex1<tm1Tld>/Trex1<tm1Tld> PMID:15254239
- Trim54 (tripartite motif-containing 54): Trim54<tm1Eno>/Trim54<tm1Eno> PMID:17360532
- Vegfa (vascular endothelial growth factor A): Vegfa<tm1Pec>/Vegfa<tm1Pec> PMID:10229225
